microRNA set: bronchiole development (GO:0060435)
Species: Homo sapiens
Database: miEAA, GO Annotations indirect mature

microRNAs (9):
- hsa-miR-1234-3p
- hsa-miR-181a-5p
- hsa-miR-21-5p
- hsa-miR-2467-3p
- hsa-miR-4721
- hsa-miR-492
- hsa-miR-5088-5p
- hsa-miR-6735-3p
- hsa-miR-7107-5p
